Relations of Homo sapiens TTC1 in curated interaction databases, through Pathway Commons

TTC1 interacts with AARSD1 (BioGRID) [PMID 22863883]; ACBD5 (BioGRID) [PMID 34079125]; ACTR1A (BioGRID) [PMID 34079125]; ACY1 (IntAct/BioGRID/HPRD) [PMID 16189514, 31515488]; AHCYL1 (BioGRID) [PMID 22939629]; AKAP1 (BioGRID) [PMID 32877691, 34079125]; ANAPC2 (BioGRID) [PMID 34079125]; BAG2 (IntAct/BioGRID) [PMID 25036637, 33961781]; BAG3 (IntAct/BioGRID) [PMID 26496610]; BAP1 (BioGRID) [PMID 35446349]; BICD2 (BioGRID) [PMID 28718761]; CARS1 (BioGRID) [PMID 22863883]; CBX4 (IntAct/BioGRID) [PMID 26496610]; CCNF (BioGRID) [PMID 36114006]; CFTR (IntAct) [PMID 31324722, 36012204]; CRY2 (BioGRID) [PMID 9383998]; CUL4B (BioGRID) [PMID 22863883]; CYB5R1 (IntAct/BioGRID) [PMID 32296183]; DHFR2 (BioGRID) [PMID 34079125]; DNAJB1 (HPRD) [PMID 14503850]; DNAJB12 (BioGRID) [PMID 33957083]; DNAJB14 (BioGRID) [PMID 33957083]; DNAJB6 (BioGRID) [PMID 33961781]; DNAJC7 (BioGRID) [PMID 33957083]; DNM3 (IntAct) [PMID 25036637].
TTC1 interacts with DSTN (BioGRID) [PMID 22939629]; DYNC1I1 (BioGRID) [PMID 28718761]; EFTUD2 (BioGRID) [PMID 22863883]; EIF3J (BioGRID) [PMID 22863883]; ENTR1 (BioGRID) [PMID 29395067]; EVC2 (IntAct/BioGRID) [PMID 26638075]; FHIP1A (IntAct) [PMID 34882091]; FIS1 (BioGRID) [PMID 32877691]; FLT4 (IntAct/BioGRID) [PMID 35384245]; FZR1 (BioGRID) [PMID 33306668]; GANC (BioGRID) [PMID 33961781]; GARS1 (BioGRID) [PMID 22863883]; GFPT1 (BioGRID) [PMID 22863883]; GLE1 (BioGRID) [PMID 29395067]; GNA15 (BIND/BioGRID/HPRD) [PMID 12748287]; GNAI2 (BioGRID/HPRD) [PMID 12748287]; GNAQ (BIND/BioGRID/HPRD) [PMID 12748287]; GNAS (BIND/BioGRID/HPRD) [PMID 12748287]; GRN (IntAct) [PMID 32814053]; GTF2E1 (BioGRID) [PMID 22863883]; H4C1 (BioGRID) [PMID 22863883]; H4C11 (BioGRID) [PMID 22863883]; H4C12 (BioGRID) [PMID 22863883]; H4C13 (BioGRID) [PMID 22863883]; H4C14 (BioGRID) [PMID 22863883].
TTC1 interacts with H4C15 (BioGRID) [PMID 22863883]; H4C16 (BioGRID) [PMID 22863883]; H4C2 (BioGRID) [PMID 22863883]; H4C3 (BioGRID) [PMID 22863883]; H4C4 (BioGRID) [PMID 22863883]; H4C5 (BioGRID) [PMID 22863883]; H4C6 (BioGRID) [PMID 22863883]; H4C8 (BioGRID) [PMID 22863883]; H4C9 (BioGRID) [PMID 22863883]; HARS1 (BioGRID) [PMID 22863883]; HIF1A (IntAct/BioGRID) [PMID 26496610]; HRAS (BioGRID/HPRD) [PMID 12748287]; HSP90AA1 (IntAct/BioGRID) [PMID 26496610]; HSPA1A (BioGRID/HPRD) [PMID 14503850, 32687490, 33961781]; HSPA1B (BioGRID/HPRD) [PMID 14503850, 32687490, 33961781]; HSPA2 (IntAct) [PMID 25036637]; HSPA4 (BioGRID) [PMID 14503850]; HSPA4L (IntAct/BioGRID) [PMID 25036637]; HSPA7 (BioGRID) [PMID 32687490, 33961781]; HSPA8 (IntAct/BioGRID) [PMID 10567422, 30021884, 32687490]; HSPB1 (IntAct) [PMID 32814053]; HSPBP1 (BioGRID) [PMID 33961781]; HTT (IntAct) [PMID 32814053]; INPP5A (BioGRID) [PMID 26186194, 33961781]; KBTBD4 (BioGRID) [PMID 33417871].
TTC1 interacts with KCNJ10 (BioGRID) [PMID 26186194]; KDM1A (BioGRID) [PMID 34079125]; KLHL14 (BioGRID) [PMID 33961781]; KPNA6 (BioGRID) [PMID 22863883]; LAMTOR1 (BioGRID) [PMID 34079125]; LCK (BioGRID) [PMID 34079125]; LIMK2 (IntAct/BioGRID) [PMID 28514442, 32707033, 33961781]; LMAN1 (BioGRID) [PMID 34079125]; MFN2 (BioGRID) [PMID 32877691]; MOS (IntAct) [PMID 25036637]; MRPL42 (BioGRID) [PMID 33961781]; MTCH2 (BioGRID) [PMID 32877691]; NAA40 (BioGRID) [PMID 33916271]; NCBP1 (BioGRID) [PMID 22863883]; NDE1 (IntAct/BioGRID) [PMID 24722188]; NEK8 (IntAct/BioGRID) [PMID 26638075]; NHLRC2 (BioGRID) [PMID 30397336]; NIFK (BioGRID) [PMID 33961781]; NLRP12 (IntAct) [PMID 25036637]; NTNG1 (BioGRID) [PMID 33961781]; NUDCD2 (BioGRID) [PMID 22939629]; OCIAD1 (BioGRID) [PMID 32877691]; OSBP (BioGRID) [PMID 22863883]; PAICS (BioGRID) [PMID 22939629]; PCCA (IntAct/BioGRID) [PMID 28514442, 33961781].
TTC1 interacts with PDE2A (BioGRID) [PMID 33087821]; PDIA6 (BioGRID) [PMID 26344197]; PEX14 (IntAct/BioGRID) [PMID 21525035, 34079125]; PIP5K1P1 (BioGRID) [PMID 33961781]; PLD2 (BioGRID) [PMID 35007762]; PLD5 (BioGRID) [PMID 35007762]; PLSCR5 (BioGRID) [PMID 33961781]; PPM1G (BioGRID) [PMID 22863883]; PPP2CB (BioGRID) [PMID 22863883]; PPP6R2 (IntAct/BioGRID) [PMID 24255178]; PRNP (IntAct/BioGRID) [PMID 29791485]; PSAT1 (BioGRID) [PMID 22939629]; PSTPIP1 (BioGRID) [PMID 26871637]; PTGES3L-AARSD1 (BioGRID) [PMID 22863883]; PTTG1IP (BioGRID) [PMID 35831314]; QSOX2 (IntAct/BioGRID) [PMID 26496610]; RNF41 (IntAct/BioGRID) [PMID 25036637, 25416956, 26186194, 27803151, 28514442, 29560723 and 2 more]; RPUSD2 (BioGRID) [PMID 22863883]; SARS1 (BioGRID) [PMID 22863883]; SCN1B (BioGRID) [PMID 33961781]; SEC23A (BioGRID) [PMID 22863883, 22939629]; SEC24A (BioGRID) [PMID 22939629]; SEPTIN10 (BioGRID) [PMID 34079125]; SETDB1 (IntAct/BioGRID) [PMID 26186194, 28514442, 33961781]; SH3BP4 (IntAct/BioGRID) [PMID 18654987].
TTC1 interacts with SH3GL1 (BioGRID) [PMID 22863883]; SHMT1 (BioGRID) [PMID 22863883]; SIKE1 (IntAct/BioGRID) [PMID 26496610]; SIM2 (IntAct) [PMID 25036637]; SNF8 (BioGRID) [PMID 22863883]; SORCS2 (BioGRID) [PMID 33961781]; SOX5 (IntAct/BioGRID) [PMID 21988832]; SPHK1 (BioGRID) [PMID 33961781]; SPP1 (BioGRID) [PMID 22779921]; SPSB1 (BioGRID) [PMID 33961781]; SPSB2 (IntAct/BioGRID) [PMID 26186194, 28514442, 33961781]; SPSB4 (BioGRID) [PMID 33961781]; SREBF2 (IntAct/BioGRID) [PMID 20936779]; SRPRB (IntAct/BioGRID) [PMID 26186194, 28514442, 33961781]; SRXN1 (BioGRID) [PMID 22939629]; SULT1A1 (BioGRID) [PMID 22939629]; SULT1A3 (IntAct/BioGRID) [PMID 28514442, 33961781]; SULT1A4 (IntAct/BioGRID) [PMID 28514442, 33961781]; SYT11 (IntAct/BioGRID) [PMID 26186194, 28514442, 33961781]; TGFBR1 (BIND/HPRD) [PMID 15761153]; THOC2 (BioGRID) [PMID 22939629]; THOC3 (BioGRID) [PMID 22939629]; TIPARP (BioGRID) [PMID 35439318]; TOMM20 (IntAct/BioGRID) [PMID 29568061]; TOMM22 (IntAct/BioGRID) [PMID 29568061].
TTC1 interacts with TRIM67 (BioGRID) [PMID 36215168]; TRIP6 (BioGRID) [PMID 22939629]; TTLL12 (BioGRID) [PMID 22939629]; TUBA1A (IntAct/BioGRID) [PMID 25036637]; TUSC2 (BioGRID) [PMID 33961781]; UBE2B (BioGRID) [PMID 22939629]; UBE2D2 (BioGRID) [PMID 22939629]; UBQLN2 (BioGRID) [PMID 22939629]; UBXN1 (BioGRID) [PMID 22939629]; UCHL3 (BioGRID) [PMID 22939629]; UFM1 (BioGRID) [PMID 22939629]; UNC119 (BioGRID) [PMID 33961781]; USP18 (IntAct) [PMID 25036637]; VAPA (IntAct/BioGRID) [PMID 25036637, 26186194, 26496610, 28514442, 33961781, 35271311]; VAPB (IntAct/BioGRID) [PMID 25036637, 26186194, 28514442, 33961781, 35271311]; VAT1 (BioGRID) [PMID 22863883]; WFS1 (IntAct) [PMID 32814053]; XPO1 (BioGRID) [PMID 26673895]; XPO5 (BioGRID) [PMID 22863883]; XPO7 (BioGRID) [PMID 22863883]; ZFYVE19 (BioGRID) [PMID 22939629]; ZNRD2 (BioGRID) [PMID 22939629]; ZRANB2 (BioGRID) [PMID 22939629].